Organism: Homo sapiens
Source: Harmonizome dataset CTD Gene-Chemical Interactions
Set type: chemical
Association: gene-chemical associations by manual literature curation
Measurement: association by literature curation

Genes (255):
ABCB1, ABCC4, ABRACL, ACE, ACTA2, ACTB, ACTR3, ADGRB1, AKR1B1, ALB, ALDH1A3, ALDOA, ALPP, ANXA1, ANXA2, ANXA5, ARHGAP33, ARHGDIB, ARPC1B, ATG5, ATP5F1B, ATP5PO, ATP6V1B2, BAX, BCL2,
BCL6B, BECN1, BTG4, CALM3, CALU, CANX, CASP3, CASP8, CASP9, CAT, CAVIN1, CAVIN2, CCL11, CCL17, CCL2, CCL22, CDH5, CHI3L1, CKAP4, CKB, CLIC5, CMPK1, COL20A1, COL4A2, CORO1B,
COXFA4, CRMP1, CRTAP, CSTB, CTSB, CTSZ, CXCL1, CXCL8, CYCS, CYRIB, DBI, DDIT3, ECHS1, EEF1A1, EEF1B2, EEF1D, EEF2, EHD1, EHD2, EHD4, EIF4H, EIF5A, EIF5A2, EMC3, ENAH,
ENO2, EPPK1, ERN1, EZR, FDPS, FKBP2, FKBP4, FLNA, FSIP2, G3BP1, GANAB, GAPDH, GC, GCLM, GLIPR2, GNAO1, GPRC5A, GSN, GSR, GSTM3, H2AC11, H2BC1, H2BC12L, HARS1, HMGB1,
HNRNPA2B1, HNRNPF, HNRNPK, HNRNPL, HSPA5, HSPA6, HSPD1, IARS1, IBTK, IFNG, IL10, IL12B, IL13, IL18, IL1B, IL2, IL33, IL4, IL5, IL6, ILK, INMT, ITGB1, IVD, KHDRBS1,
KRT18, KRT8, LAMP2, LASP1, LDHA, LDHB, LEP, LMNA, LMNB1, LMTK3, LONP1, MAP1LC3B, MAP3K4, MAPK1, MAPK14, MAPK3, MARCO, MIF, MME, MMP2, MSN, MSR1, MTSS1, MYC, MYG1,
MYH7B, MYL10, MYO1C, NEBL, NFKBIA, NHERF2, NID1, NID2, NME1, OLA1, PA2G4, PALM2AKAP2, PARP1, PARVA, PDIA6, PFN1, PGAM1, PGAM2, PGAM4, PGK1, PGK2, PICALM, PKM, PLEKHG5, PLS3,
PNLIPRP1, PPIB, PPP1CA, PPP1CC, PRDX1, PRDX2, PRDX5, PRDX6, PSMD11, PSME1, PTGS2, RAB14, RAB1A, RAN, RASSF3, RDX, RELA, RHOG, RIOX2, RNH1, RPL17, RPL21, RPL23A, RPL26L1, RPL5,
RPN1, RPS12, RPS19, RPS2, RPS27, RPS6, RPSA, RRM1, RSU1, S100A11, S100A6, S100A8, S100A9, SEPTIN7, SFN, SFXN1, SKP1, SLC14A2, SLC4A1, SNRNP200, SOD1, SORBS3, SPP1, SQSTM1, SRGAP1,
SRI, SRPRB, SSR1, STK10, STXBP3, SUMF2, TCP1, TGFB1, TLR2, TLR3, TLR4, TLR5, TNF, TPM1, TPM3, TPM4, TPP1, TTN, TXN, TXNDC5, UBA3, UBB, VARS1, VAT1, VIM,
WDFY3, YWHAB, YWHAE, YWHAG, YWHAQ

Gene list: Nanotubes, Carbon
Link: http://ctdbase.org/detail.go?type=chem&acc=D037742
